Compound: PD081053
Species: Homo sapiens
Database: Probes & Drugs

Targets (4):
- ADAM17 (ADAM metallopeptidase domain 17): biochemical pActivity 8.52
- MMP13 (matrix metallopeptidase 13): biochemical pActivity 6.33
- MMP14 (matrix metallopeptidase 14): biochemical pActivity 5.48
- MMP2 (matrix metallopeptidase 2): biochemical pActivity 6.03
